Organism: Rattus norvegicus
Source: Alliance of Genome Resources disease annotations
Evidence codes: IEA electronic annotation

Associated genes (2):
- Atxn2 (ataxin 2): implicated via orthology, IEA based on ATXN2 (Hsa), Atx2 (Dme), Atxn2 (Mmu)
- Atxn2l (ataxin 2-like): implicated via orthology, IEA based on Atx2 (Dme)

Disease: spinocerebellar ataxia 2
An autosomal dominant cerebellar ataxia that is characterized by ataxia, bulbar palsy, peripheral neuropathy chorea and muscle atrophy, has material basis in mutation in the ATXN2 gene.
Identifier: DOID:0050955
Synonyms: olivopontocerebellar atrophy 2; olivopontocerebellar atrophy, Holguin type; olivopontocerebellar atrophy II; OPCA2; SCA2; spinocerebellar ataxia, Cuban type
Parent terms: is a autosomal dominant cerebellar ataxia; is a olivopontocerebellar atrophy
